Organism: Mus musculus
Source: CellMarker 2.0
Tissue: Small intestine
Condition: normal

Marker genes (2):
- Tac1 (tachykinin 1): experiment (PMID 31668390)
- Ucn3 (urocortin 3): experiment (PMID 31668390)

Cell type: Enterochromaffin cell, Small intestine
Cell Ontology: CL:0000577
Papers: Rfx6 promotes the differentiation of peptide-secreting enteroendocrine cells while repressing genetic programs controlling serotonin production. Molecular metabolism 2019 (PMID 31668390)
